Organism: Homo sapiens
Source: miEAA, NPInter mature

microRNAs (42):
hsa-miR-28-3p hsa-miR-578 hsa-miR-580-3p hsa-miR-3187-3p hsa-miR-9-3p hsa-miR-3139 hsa-miR-3145-3p hsa-miR-496 hsa-miR-96-3p hsa-miR-548w hsa-miR-18a-3p hsa-miR-654-3p hsa-miR-550a-3p hsa-miR-944 hsa-miR-1262 hsa-miR-1179 hsa-miR-103b hsa-miR-548a-5p hsa-miR-4252 hsa-miR-30e-3p hsa-miR-641 hsa-miR-548s hsa-miR-181a-2-3p hsa-miR-217-5p hsa-miR-514b-3p
hsa-miR-579-3p hsa-miR-3161 hsa-miR-30c-1-3p hsa-miR-30a-3p hsa-miR-302a-3p hsa-miR-589-3p hsa-miR-708-3p hsa-miR-200c-3p hsa-miR-513c-5p hsa-miR-519e-3p hsa-miR-511-5p hsa-miR-542-3p hsa-miR-20a-3p hsa-miR-130a-3p hsa-miR-3115 hsa-miR-30b-3p hsa-miR-588

microRNA set: DOCK7
